microRNA set: NONHSAG000647
Species: Homo sapiens
Database: miEAA, NPInter precursor

microRNAs (1):
hsa-mir-448
